Transcription factor: ZNF668 (zinc finger protein 668)
Species: Homo sapiens
Database: ChEA3 tissue library, adipose
Content: genes co-expressed with the factor in samples of this tissue

Co-expressed genes (300):
NACC1, GPSM1, ZNF408, YIF1B, FAM53A, TRAF7, B3GALT6, SERPINH1, TMEM115, ELK1, GNB1L, FAAP100, MPG, NCDN, TMEM250, TIGD5, CHPF2, MEX3D, B3GNT9, NAB2, ABHD16B, LMAN2, GJD3, SPINDOC, AP2A1,
ZNF771, ZMYND19, FBXW9, SH3GL1, SIRT6, NCS1, SLC35B2, YIF1A, ZNF628, TM9SF1, ARHGEF18, EVA1B, SEC61A1, CPLANE2, PLXNA1, SNPH, IRAK1, CANT1, DAPK3, BLOC1S4, RABEP2, BBC3, HOMER3, KCTD17, PPP1R14B,
MAP2K2, PPP1R37, RNH1, ERCC2, CBX8, AP2S1, TXLNA, PDLIM4, TRAF4, PGAP6, NCLN, MINAR1, ATAD3A, NAT14, YIPF2, P3H1, ALG1, PYCR1, RPUSD1, ADAT3, TLCD3A, AP3D1, PLIN3, FKRP, HPS6,
ZNF497, ARHGAP39, CDR2L, XXYLT1, VASN, IRF2BP1, CTU1, RAB34, KCTD5, RAB11FIP5, SCARF2, TEKTIP1, COPG1, SPRN, NIBAN2, GPC1, LRRC8E, CERCAM, SEC13, CTDP1, SEPTIN9, ZNF579, SCYL1, LOXL1, UCK2,
SLC39A13, DNAAF5, SESN2, NT5DC2, LRRC41, ZNF837, AEN, ALDH18A1, SYDE1, VPS18, SLC35A2, TBL3, DOHH, CSNK1G2, KLF16, CCDC78, SHMT2, VARS1, TCF3, SBF1, COLGALT1, CKAP4, P4HB, SELENOM, VAX2,
PUSL1, MEIS3, MIF, JPT1, ZNF787, CARM1, PPP5C, TBL2, DDAH1, COMT, LRRC59, EVI5L, ARSJ, LRRC42, DHX37, MYDGF, SLC27A4, ST6GALNAC4, FKBP10, RIC8A, ACTL10, IER5L, CTB-50L17.10, AP1S1, DDOST,
FSCN1, THOP1, KTI12, PIK3R2, PRMT6, TTLL12, NTMT1, SLC52A2, ENTR1, CBARP, ARFGAP1, MBD3, FLNC, SPATC1L, COPE, DVL1, GNA11, BAX, EMILIN1, SLX9, BCAR1, SNAP47, HAGHL, PRELID3A, CD276,
EPS8L2, SPSB2, GALNT2, TAX1BP3, BOP1, CCDC8, SLC66A1, SH3BP5L, PTDSS2, CBX6, GTF3C1, MAP1A, ZNF598, B3GAT3, CBX4, ZNHIT2, LLGL1, SLC3A2, MGAT4B, SURF4, NUDT11, DVL2, HSPBP1, METRN, FARSA,
AJM1, SOX12, TMED3, HHIPL1, RIN1, ABHD8, NRSN2, MYPOP, PTK7, MAP6D1, PDLIM7, CDC42EP5, P3H3, FIBP, DPP3, LONP1, PPAN, MFAP2, SIGMAR1, IGF2BP2, MTHFD2, CHPF, TRMT61A, AFAP1, PLOD3,
KLHL17, CCDC74A, P3H4, TMEFF1, TMEM240, RPS19, RHBDL1, GARS1, DEPDC7, GPX7, TPM2, MAPK12, MARS1, DDA1, WASF1, DDX31, PCDHGB5, CCIN, ZNF282, PCDHGA11, PRDX4, ALPK2, RNF40, SMPD1, RAVER1,
HSD11B1L, PLCB3, PPP2R1A, PTPA, P4HA1, ELOVL4, RCN3, ZNF425, PGAM1, CBS, DDX49, FN1, JOSD2, LRWD1, POPDC3, SCRIB, IPO4, TSSC4, GPX8, MRC2, TRPV4, GALK1, S100A16, CALR, SHISA4,
CNN2, GMPPA, GMEB2, SDF4, SPOCK1, ANKRD34A, CALU, PCDHGB4, RPS6KA4, CENPBD2P, COMMD5, TMEM185B, ARSB, NXN, TRIM28, PUF60, MICALL2, KIF3C, COL5A1, ARMC6, HIF1A, SSR4, PIAS4, VEPH1, DBN1
